# hydroxylamine reductase activity

Organism: Escherichia coli K-12
Source: Gene Ontology annotations
Aspect: molecular function
Evidence codes: IBA biological aspect of ancestor; IDA direct assay; IEA electronic annotation

Catalysis of the reaction: an acceptor + NH4+ + H2O = hydroxylamine + a reduced acceptor + H+.

Genes annotated directly (1):
- hcp (protein S-nitrosylase): enables, IDA PMID:12374823; IEA; IBA

Identifier: GO:0050418
Parent terms: is a oxidoreductase activity, acting on other nitrogenous compounds as donors
